Organism: Homo sapiens
Source: Harmonizome dataset ChEA Transcription Factor Binding Site Profiles
Set type: transcription factor binding site profile
Association: gene-transcription factor binding site profile associations from low-throughput or high-throughput transcription factor functional studies
Measurement: association by data aggregation

Genes (989):
AANAT ABCA1 ABCC12 ABCG2 ABHD16A ABT1 ACAA2 ACKR1 ACOT1 ACP4 ACSS2 ACTG1 ACTRT3 ACVRL1 ADAMTS10 ADAMTS13 ADAP2 ADAR ADCK2 ADORA1 AFG3L2 AGMAT AHNAK AHR AK1
ALK ALOX12B AMIGO2 AMZ2 ANK1 ANKRD20A1 ANKRD20A3P ANKRD53 ANP32A ANXA2 AP1M2 AP4B1 APBB2 APBB3 APCDD1 APEX1 APOA2 APOB AQP3 ARHGAP17 ARHGAP39 ARHGAP9 ARHGEF18 ARHGEF2 ARHGEF39
ARHGEF5 ARID3B ARID5B ARL16 ARL3 ARPC2 ARPIN ATF3 ATG4C ATP12A ATP1A2 ATP1B1 ATP2B4 ATP5MC2 ATP5MF ATP6V1G1 ATP6V1G2 ATXN2L AUTS2 AVPR1B AXIN2 B3GALNT1 B3GALNT2 B3GNT4 B4GALNT1
BACC1 BAG5 BCL2 BCL6 BCORL1 BIN2 BLOC1S1 BLVRA BMAL2 BMF BNC2 BRAF BRD2 BRI3 BSG BTG2 BYSL C14orf132 C18ORF21 C19orf18 C1orf115 C1orf174 C6orf47 C8orf33 CABIN1
CABP1 CACNA1S CACNB4 CALB1 CALCA CALM2 CALY CAMK2D CANT1 CBX4 CCDC47 CCDC50 CCDC63 CCDC88A CCDC97 CCM2 CCN5 CCNA1 CCNL1 CCR6 CD109 CD1D CD300E CD302 CD37
CD46 CD70 CD86 CDC37L1 CDC42SE1 CDC6 CDCP1 CDH6 CDH7 CDK14 CDK5RAP2 CDK6 CDKN1B CELF4 CENPF CENPV CEP131 CEP41 CEP68 CFAP97 CHD3 CHD9 CHIT1 CHRM2 CIAO2A
CITED1 CLDN7 CLEC4C CLIC1 CLK2 CLNS1A CLYBL CMPK1 CMTM1 CNMD CNOT6L CNTN2 CNTNAP2 CNTNAP3 COG1 COL18A1 COL1A2 COL23A1 COL27A1 COL5A3 COLGALT2 COPZ1 COQ10A COX14 COX4I1
CPNE2 CR1L CREB3 CREB3L3 CRH CRIP2 CRK CRPPA CS CSNK2B CSPG4P1Y CSRNP2 CTDNEP1 CTHRC1 CTNNA1 CUEDC1 CUTA CXCR4 CYB5D1 CYB5R3 CYFIP1 DAXX DBNDD2 DCAF6 DCXR
DDX23 DDX42 DDX54 DEFB1 DEK DENND2A DGLUCY DHH DHX32 DIDO1 DLEU1 DLEU2 DLG4 DLL3 DMTF1 DNAI7 DNAJC6 DNAJC7 DNM1L DOCK8 DOCK8-AS1 DOHH DOK2 DPEP2 DPF2
DPP6 DPYS DPYSL2 DRG1 DSC2 DSEL DSTYK DTX2 DUOX2 DYDC1 DYNLT1 E2F7 ECRG4 EDEM3 EDNRA EEF1G EEIG1 EFNA4 EGLN1 EHD1 EIF2AK2 EIF3B EIF3L EIPR1 ELAVL1
ELP5 EN1 EN2 ENAH ENPP7 ENTPD6 EP400P1 EPHA1 EPN1 ERN1 ESPL1 EZH2 EZR F11R FAM107B FAM182A FAM216A FANCD2 FANCI FAR1 FASTKD4 FBXL2 FBXO17 FBXO21 FBXO31
FGF20 FGFR1 FHIP2B FKBP14 FLAD1 FLII FLJ45079 FLVCR1 FN3K FN3KRP FNDC3A FOXA3 FOXC1 FOXD1 FOXJ1 FOXK2 FRMD3 FSAF1 FUT5 FZD5 FZD7 GAB1 GABRA2 GAD1 GALR1
GAPDH GATA3 GBA1 GCAT GGCT GHRHR GJD2 GLDC GNA12 GNG12 GNG4 GNPTG GOLGA8EP GOLGA8F GOLPH3 GP6 GPANK1 GPC5 GPR132 GPR148 GPSM3 GRB10 GREB1L GRP GTSF1L
GXYLT1 H1-0 H19 H2AC17 H2AC25 H2BC26 H3-3A H3C12 H3C6 H6PD HAUS8 HAVCR1 HCAR1 HCN3 HELZ HELZ2 HES7 HGS HHAT HHIPL1 HIC2 HIP1 HIP1R HIPK1 HIPK3
HIVEP3 HK1 HMG20B HMGCR HMGN4 HMX1 HMX2 HNF4A HNRNPD HNRNPK HNRNPL HNRNPU HOOK3 HOXA4 HOXA7 HOXB13 HOXB4 HOXB7 HS2ST1 HSPD1 HSPE1 ID1 IFITM1 IFT20 IFT56
IFT80 IGF2BP1 IL17RD IL4I1 ILDR1 ILF2 IMPA2 IMPACT ING4 INO80 INTS5 IQCN IRAK4 IRF2 IRF2BP2 IRF5 IRF8 ITGB2 ITGB8 ITPRIPL1 JUNB KANK1 KAZALD1 KCNA6 KCNH1
KCNH6 KCNN4 KCNS3 KDM1A KDM2B KHDC4 KLF10 KLF4 KLHL42 KMT5B KNSTRN KRT18 KYAT1 LAMTOR2 LBR LBX1 LDLRAP1 LEMD3 LEO1 LGALSL LGR5 LHX2 LILRA5 LIM2 LIME1
LIMS3 LIN9 LITAF LMAN2 LMO3 LOC126860 LOC148696 LOC389199 LOC440330 LOC541473 LOC642423 LOC642620 LOC646471 LOC646484 LRIG1 LRRC45 LRRC74A LRRFIP1 LTA LUC7L3 LY6G6F LYSMD1 LZTS3 MAFK MAGEF1
MANEAL MAP10 MAP1LC3A MAP1LC3C MAP3K12 MAP3K8 MAP4 MAPK1 MAPKAPK5 MAPKAPK5-AS1 MAPT MARCKS MARS1 MATN2 MATR3 MAZ MBD3 MCC MCM10 MED11 MED12L MED13L MED20 MED29 MEF2C
MEIS1 MEIS2 METTL25B METTL5 MICALL2 MIF4GD MIXL1 MLLT11 MLLT6 MMP17 MOB3A MORC2 MOSPD3 MPC2 MPPE1 MPPED2 MPZ MPZL1 MRPL12 MRPL17 MRPL24 MRPS18B MRTFA MSH5 MSI2
MSRB3 MTA1 MTARC2 MTERF3 MTFR1L MTG1 MTRF1L MUTYH MVP MX1 MX2 MXRA7 MYBPH MYCBP2 MYCL MYL11 MYL2 MYL6 MYNN MYO10 MYO5B MYO9B NAA25 NAGK NANOS2
NBPF11 NCAPG2 NCF1 NCLN NCOA7 NCOR2 NDRG4 NDUFAF3 NECAB1 NEK5 NEUROD1 NFATC3 NFE2L2 NFKBIE NIPSNAP1 NLN NLRP1 NME1 NME1-NME2 NMI NOP2 NOP58 NOS1 NOVA2 NOX5
NPAS4 NPHS2 NPR1 NPR3 NPRL2 NPY5R NR2F2 NRN1 NRXN2 NTNG2 NTRK2 NTSR2 NUMA1 NUMBL NXPH1 NXPH2 OAS3 ODF2L OGT OLFML2B ONECUT2 OR2A20P ORC6 OSBPL1A OSGEP
OSM OTOA OXT P2RX7 PAF1 PALM2AKAP2 PANK2 PAPSS2 PARD6A PARVB PAX5 PCDH8 PCDHA6 PCDHB15 PCDHB3 PCDHGA9 PCF11 PCNA PDAP1 PDCD1 PDE4D PDX1 PDXK PDXP PELP1
PERP PFKL PFKM PFN1 PGAP6 PHF19 PHF23 PIF1 PIGN PIK3R5 PIM2 PKD1L2 PKD1L3 PLAUR PLB1 PLCD3 PLD1 PLEK2 PLEKHA8 PLEKHG5 PLEKHG6 PLEKHO1 PLEKHO2 PLK1 PLPP6
PLXDC2 PLXNA4 PNKP PNPLA6 POFUT1 POGLUT2 POLA2 POLDIP3 POP5 PPCDC PPL PPP1R10 PPP1R14A PPP2CA PPT2 PRDM13 PRDM8 PREX2 PRKAG1 PRKCG PRKCH PRLR PROX1 PRR5 PRRT1
PRRT2 PRUNE1 PSEN1 PSMA8 PSMD3 PTDSS1 PTGER2 PTGER4 PTK2 PTPRN PTPRN2 PTPRO PTPRU PUM1 PURB PUS7L PXMP4 RAB30 RAB34 RAB3IL1 RAB5C RAB6B RACK1 RAD52 RANBP9
RASA1 RASA3 RASA4 RASAL2 RASGEF1A RASGRP4 RASSF2 RAX RBCK1 RBM33 RBM4 RBMX RBMY1A1 RBMY1B RBMY1D RBMY1E RBMY1F RBP7 RCAN2 RCSD1 RDH8 RELB REXO1L2P REXO4 RFTN1
RFX3 RGS14 RHEBL1 RHOA RILP RINT1 RIPOR2 RITA1 RMI1 RNASEH2B RND1 RNF121 RNF138 RNF168 RNF170 RNF175 RNF41 RNH1 RNPEP ROBO1 RORC RPA1 RPL10 RPL18A RPL22
RPL23A RPL26 RPL3 RPL35 RPL36 RPL36AL RPL4 RPS13 RPS3A RPS6KA1 RRM2 RTF1 RUBCNL RUNDC3A RUSC2 S100A6 S100PBP SALL1 SALL3 SAMM50 SCAND2P SCARB2 SCD SCNN1B SCRIB
SDHC SDSL SEC22B SECTM1 SELENOT SEMA4D SENP1 SERF1A SERF1B SERPINB6 SERPINE1 SETD1B SETMAR SFRP2 SFSWAP SGCA SGSM2 SGTB SH2D4A SH3BGRL2 SH3BP1 SH3BP5 SHCBP1L SHLD2 SIAH1
SIGLEC8 SKP1 SLC1A1 SLC23A2 SLC24A4 SLC25A6 SLC27A2 SLC30A10 SLC34A2 SLC35A2 SLC35B2 SLC35F5 SLC35G1 SLC38A1 SLC38A2 SLC39A1 SLC43A3 SLC49A4 SLC4A8 SLC5A11 SLC5A5 SLC68A1 SLC8A3 SLCO5A1 SLITRK5
SMAD9 SMARCA2 SMARCC2 SMC4 SMC5 SMYD4 SNAPC1 SNAPIN SND1-IT1 SNRNP70 SNX1 SNX25 SOFU1 SORT1 SOX5 SP8 SPAG9 SPCS2 SPDYC SPEN SPTBN1 SQLE SRGAP1 SRGAP3 SRM
SRSF3 SSTR2 ST8SIA3 ST8SIA4 STAT5B STC2 STIM2 STIP1 STK11IP STK24 STX3 SULT2B1 SUMO2 SUMO3 SUV39H2 SVEP1 SVOP SYNE2 SYNGAP1 SYNJ2 SYT2 SYTL3 TANC1 TARBP2 TARS2
TAS2R38 TBC1D10B TBCA TBX3 TBXAS1 TCTA TDRD5 TDRD7 TEX2 TFAP2C TFDP1 TFRC TGIF1 THEM5 THEMIS2 TIA1 TIGAR TJP2 TK1 TLE2 TLN1 TLX3 TMCC2 TMED1 TMEM129
TMEM138 TMEM255B TMEM266 TMEM63A TMEM94 TNFAIP3 TNFAIP8 TNFRSF13B TNFSF12 TNFSF13 TNFSF14 TOE1 TOM1L1 TOMM40L TOR3A TPD52 TPM1 TPM3 TPM4 TRA2B TRADD TRAF5 TRAPPC10 TRAPPC12 TRHDE
TRIM13 TRIM41 TRIM52 TRIM72 TRPV5 TSC22D1 TSFM TSHZ1 TSHZ3 TSPAN16 TSPOAP1 TSPY1 TSPY2 TUBA4B TUBB6 TUG1 TUT4 TWNK TXLNA UBC UBE2D3 UBE2N UBE2O UBE3C UBQLN4
UBR2 UEVLD UGDH ULK1 UNC13D UPB1 UQCR11 UQCRFS1 URI1 VAMP4 VAPA VCL VIPR1 VPS13B VPS35 WDR45B WHRN WNT10B XRRA1 YARS1 YTHDF1 ZAP70 ZBTB18 ZBTB7A ZBTB9
ZC3H11A ZDHHC17 ZFHX3 ZFP30 ZHX2 ZIC2 ZNF160 ZNF217 ZNF271P ZNF414 ZNF428 ZNF471 ZNF555 ZNF566 ZNF568 ZNF569 ZNF573 ZNF579 ZNF584 ZNF585B ZNF586 ZNF594 ZNF606 ZNF608 ZNF613
ZNF616 ZNF670 ZNF691 ZNF695 ZNF71 ZNF74 ZNF804A ZNG1A ZNG1B ZNG1C ZNG1E ZSCAN18 ZSCAN25 ZWILCH

Set: SOX11-23321250-Z138-A519-JVM2-HUMAN
Study: PMID:23321250
